Organism: Homo sapiens
Source: Harmonizome dataset JASPAR Predicted Human Transcription Factor Targets 2025
Set type: transcription factor
Association: target gene-transcription factor associations predicted using known transcription factor binding site motifs
Measurement: association by computational motif search

Genes (2500):
H4C15, NME8, SLC39A13-AS1, BTN2A2, SPRING1, H3C7, ALDOB, RNFT2, CDH24, ISY1-RAB43, TRIM26, SLC26A11, CD163L1, SULT1C4, OR1L8, SLC38A5, BRDT, TG, CENPS-CORT, ARID3C, GYPE, TERB2, DEFB4B, CT45A8, PLEKHA3,
PTP4A1, TNN, MPG, CEACAM21, SIGLEC15, FA2H, HOMEZ, CD5, TACR1, FAM111A, SMTN, PGAP1, CLEC1B, SEMA6C, TYRO3, MAN2A2, RAB43, TAF11L7, FYCO1, H2AC11, TBC1D31, H2BC4, CASP7, SPATA17, ZNF488,
HLA-F, HCAR2, LINC02762, METTL21C, AZIN2, ALG10B, SLC16A9, KRTAP4-3, PCDHGA4, SLPI, MPZ, ZNF705B, RORA, ZNF160, SH3BGRL, SETD7, POLR1B, MOGAT2, ALPK1, SENP8, GPR55, SLC1A3, SLAMF8, CD200R1, ACSM4,
RNASE3, GLRX3, REP15, FILIP1, NANOS2, UGT3A2, KRTAP5-7, BCHE, GJE1, ANXA5, KRTAP3-3, CXCL10, SCCPDH, TEDDM1, NRSN2, PRSS58, TTBK1, ZNF705A, FAM110A, CSRP1, ALDH3A2, PARP9, POF1B, COQ10B, KALRN,
EIF3F, MRAP2, PPP1CB, NUP107, NOL6, SFTPA2, KRTAP2-3, CD69, PMF1-BGLAP, LY75-CD302, MEST, DMTF1, NDUFA2, LACTBL1, GOSR2, MPLKIP, SLC48A1, PPAN-P2RY11, SOS1, KRTAP5-11, SYNPO2, CLN3, EGFL7, SIRPB1, CD1B,
SLC1A4, MTMR2, ASB5, TSPO2, GHDC, ERC2, ZNF397, RNASE2, IL37, EIF3D, MTMR9, CCR6, NUMB, LRRC53, ZNF101, GPR152, NEGR1, MYH16, SCARB2, ANKRD66, KRTAP5-2, ZFP91, CSTA, PATL2, B2M,
KCNMB3, CCDC70, LDB2, KMO, TM4SF1, RUNX2, C3AR1, SPEM3, HTR3D, CEP85L, MESP2, GIMAP2, STOML3, MRPS18C, RDH16, XAGE1A, CYP4Z1, CHRM5, GNB3, NUP155, GPR149, LOC124905743, OPCML, LUZP4, GPR42,
PHKB, FOXI1, HTR3E, HECTD2, PNKD, ARMC3, HNF1A, OR2M7, CPA2, SNAI2, FAM170A, CTAGE15, CACNA1A, ZFP3, DCAF8L2, OR52B2, PRR23D2, CLRN1, OR1D5, HAPLN4, USF1, VAV1, S100A9, XRCC1, TMEM202,
MSRB2, TEX12, SOX4, NTMT2, EBF4, AKNA, GDPD4, OR13C2, GPR31, SDC2, CNOT4, SERPINE1, RNF169, LBHD1, MAPRE2, PPIAL4C, ANKS4B, XPNPEP2, DHDDS, PCDHB14, HLA-DOA, OR8B4, CRISP1, ZNF212, OGFOD1,
CALHM1, LGALS7B, POM121L12, LGALS12, LOC100996750, F2RL2, MMP12, CACNA2D4, OR2T10, OR9A2, SERPINB8, BLM, NUDT21, PSMA7, KCNAB2, SCIN, RIMBP2, IL36RN, MPHOSPH10, MCEE, HOXB8, REXO2, PGA4, PGA5, SERPINA2,
PGA3, FRMD4A, HCAR3, PLCXD1, CP, ARHGAP11A-SCG5, CD99, CCDC149, MRPL24, MICU1, SPINK9, MECP2, OR5K3, MON2, SUMO4, CUL1, VWA2, FSBP, GZF1, PINX1, ALKBH8, DAO, CD207, SERPINA9, MS4A7,
MS4A14, DUSP19, SELENOP, KRTAP20-2, PCDHGB2, SCGB2A2, ARHGAP11B, SLC38A1, C2CD4A, BTN3A3, TREML2, SNRNP25, RAB3GAP2, DDX49, APOBEC3B, TMEM107, THAP10, CDH15, IL3RA, CT45A7, ASPHD2, APOBEC3C, FAM177B, PIK3C3, ALAS2,
PDE4D, RINL, OLAH, AGXT2, CAPN13, CCL24, SLAMF1, FPR3, EFCAB7, USF3, SUCLG2, CNTNAP1, IL5RA, RBMXL2, GSTA4, SUN3, HERC2, PITRM1, GOLT1B, RECQL, LRIT2, FAM90A15, FAM90A20, FAM90A5, FAM90A13,
FAM90A14, OR5V1, ZKSCAN2, VGLL4, CNOT10, TSBP1, LY96, OPTC, SCGB1A1, ROBO4, SPANXA2, POLR3G, TSHB, ARHGAP28, CLDN18, SHC1, OR2AE1, HTRA2, TAS2R43, RGL4, KRTAP26-1, OR1G1, PDE4DIP, MMP27, EPS8L2,
NKTR, CELA2B, TAS2R31, ZP4, IL27, KCNH8, LYPD4, ERICH2, HELQ, KRTAP3-2, EPCIP, DUSP22, CCL23, DRC8, CABP4, CEP164, SELENOM, TTC36, CCN4, DUSP21, PDCD4, VPS41, FANCC, TMC1, ZNF780A,
HEPACAM2, FAM25G, STRADB, RUMY4, ISL1, S100PBP, MRM1, PCDHB16, GRXCR2, MTRFR, TOM1L1, CRLF2, IQCF3, RRH, NPY4R2, SLN, SLC13A1, KRTAP10-11, SERPINE3, AKR1B10, MREG, SLC9A7, PPIAL4E, CCL17, CPAMD8,
USP53, DBF4B, TNFSF9, ABRAXAS1, ACSL4, OR4F15, ATP5PB, ZSCAN10, GNL3, ZNF521, BLZF1, VAMP7, LPXN, OR6S1, CPLX4, ALG12, COL21A1, TGFBR1, MRPL30, EOLA2, OR2J1, FANCL, HERPUD2, CST7, OR11L1,
MAB21L2, PCDHA2, SIRPG, STEEP1, ANKRD37, POLR1A, SNRPG, DEFB115, ABCB9, BEND5, ENPP5, THOC3, TTC29, SGPP2, PTAFR, TVP23C-CDRT4, UGT2B10, OCSTAMP, UTP3, NXNL2, TAS2R38, GJC3, IRX5, RILPL2, KRTAP23-1,
CYP2E1, OPN1MW3, CRELD2, HTR3B, CAMKMT, PREPL, BDH2, OR7A17, ACKR4, ARRDC4, SYNPR, NQO2, BHMT, DEFB112, SMNDC1, NCF4, PPIAL4A, NPPC, OR2AP1, TOX4, SHBG, ADAP2, REG1B, APOBEC3A_B, NXT2,
CD2BP2, ZNF674, USP30, SPATA31A1, GDF15, RBBP6, AGMO, GFY, PTH2, ANKRD22, MAN2A1, MINDY1, PRUNE1, RYBP, TXLNB, UBAP2, OR2J2, CFC1, AGXT, SSTR1, CPHXL, IGFL3, WFDC5, POLR1D, LRRC49,
IL17F, CHAMP1, GLRA3, ZNF83, CDK16, ATP6V0B, HMBOX1, INTS9, NCF1, SPIRE2, OR1S2, KCND1, CYP27A1, ATAT1, MNS1, COLEC11, CUTA, TMSB10, CRYBB3, MXRA8, PDXDC1, SLC26A7, KIF24, FUCA2, MAP3K13,
KIR3DL2, SCAND1, ZNF883, TMEM91, KIF1C-AS1, PEDS1, UGT2B28, KRTAP29-1, GPR34, DSCAM, POLN, HAUS3, PYHIN1, PTMS, SMIM30, CCDC82, JRKL, BCCIP, SENP7, RHOF, NOSTRIN, UFL1, ZNF480, GALP, ZFAND6,
TRAF1, HAT1, OR5M8, TNKS2, ENG, TNNI3, KRT15, PECR, CBR4, NUPR1, DPM3, ADAM29, LCN9, PLXNA3, SLC44A3, SH3D19, PARP8, ZNF334, TTF2, TBCK, ZP2, TM4SF5, BAG2, PPP5C, OR5AP2,
MRGPRG, BCR, DRAM2, RAB27B, SNX20, SPAG11A, ASRGL1, PFKM, SPARC, ALG1L2, CFI, MMP25, POLR3K, TCP1, NDUFV2, ZSCAN9, MGST1, OR5J2, KRTAP9-6, MRPS21, ARSL, PRMT6, S100A10, OPA3, BTBD10,
IRAK3, A2M, PSG6, TTL, GOT1L1, OXLD1, CCDC137, LGALS9C, NFILZ, ZNF564, GTF3C3, XPC, HERC3, GLYAT, TAX1BP1, SEMA3E, PLEKHG7, OR51B2, PCDHA4, SLC8A2, TCEAL7, TNFSF14, ADAMTS6, ZNF266, TRNT1,
OR4F29, OR4F21, OR4F16, NECTIN3, ULK1, AHNAK, TAAR1, SLAMF6, TRAF5, RTCA, SNX7, BOLA1, H2AC21, CASC3, S100A7, SLC10A2, CORO1B, CMTM7, FGF20, GABRB3, GRPR, ZNF366, RNF43, CFAP73, XPO7,
MALSU1, SAMD11, CLDN20, CCNE1, H2AL3, OR51A4, OR11H7, RPL13A, FAM24B, DBNDD2, ANKK1, XCL1, DEFB4A, DYNLRB2, OR2L13, CSNK1G3, LYZ, OR51V1, PRDX5, SRRM2, FPR2, TIRAP, TIGAR, PLK2, SNRPA,
FBXO38, HAO1, GTF2I, SCYGR6, SH2D3C, TNFSF10, VSTM2B, SF3B5, BNIP2, HIF1AN, CNPY2, BROX, SPATA16, MUSK, GJA10, SPINT1, RAPGEF5, LRRCC1, SLC25A2, PCDHGC5, PCDHA9, ZNF483, YY1, HS6ST2, H4C7,
LRRC2, PIGB, GRWD1, FAM20B, COL6A3, EBF1, ZNF679, CD226, FAM90A3, C1QTNF1, CD200R1L, CASP12, PAPOLA, FASN, KIAA2012, NT5E, ARHGAP4, OR52K1, SUGCT, CRBN, MMS22L, APOBEC3D, APOBEC3G, DHX8, PRKAR2B,
RPP38, TMEM35B, TP63, LZTS1, PSMD7, PHOX2A, FEZ2, ANKRD45, COX17, SERPINB13, TMEM168, SLC61A1, NBDY, ZNF852, UBXN11, GABRB1, GABRA4, DEPDC1B, ZNF699, VCX2, VCX3A, EIF4EBP3, TBCA, ZNF579, ATP13A1,
PCDHGB1, OR6M1, FNDC9, CSF3R, CCDC90B, DNASE2B, KIF20B, ICOS, SF3B4, PAX9, CAMK2A, TMT1B, COPS3, RIPOR2, UGT1A6, ARMC8, OR1D2, BZW2, SEC61B, S100A13, GLRA1, TAL2, RNF215, KRTAP11-1, HRCT1,
RASSF3, DNAJB11, AREG, TMED7, PNPLA7, MMGT1, TSC22D2, PRR32, KCTD18, GLMP, RNF138, SLC25A53, ATP2B4, BMP4, CAPZA3, PLCZ1, NDUFAB1, DGKH, GXYLT1, CCNB1IP1, OR10AD1, RNASE7, PERP, KRTAP19-8, FEN1,
SURF1, TRIM39, RERG, SEMA3F, ZNF727, IBTK, WRAP53, CTAGE8, POP5, OR6A2, LY6G6F, KCNN1, AFF3, GIGYF2, FOLH1, ZWINT, GPR83, ACAA1, OR2D2, PLEKHG1, CDK1, GTF2IRD2B, CCNT2, XKR7, CRYZL1,
MTNAP1, POLK, NCAPG, OR8H2, CKMT2, UBAC1, BUB1B-PAK6, APOBEC3F, ZCCHC18, REEP3, LILRB1, FKTN, MBD3L2B, MOGAT3, TCP11X2, KRABD2, KIR2DS2, KIR3DL1, EYA3, DENR, OR4F6, RAB33B, OR4D10, KCNRG, PLG,
RELL1, DMAP1, ARL6, PAPLN, CD81, MED23, ENPP3, UBE2D2, RPTN, ATP2C1, SFT2D1, NME7, TMPRSS4, ZNF836, ASF1B, GSTA3, STAB2, MVP, ACAD8, FBXL15, RASSF9, ANAPC16, XNDC1N, OR2S2, GRAMD2B,
GATA4, SETD1A, CEP44, BRIP1, TMEM220, AK1, B3GLCT, UAP1L1, TBXT, FMO3, PFDN4, PIK3R4, TGM1, SIRT7, OR52E4, CAPN11, ITM2C, UBTFL1, RXFP1, OR7G1, TM2D1, CHRDL2, UQCRB, OR10A3, RAD23B,
OR4N4, OR4N4C, ICAM3, PPBP, CNOT6, ENPP7, KIR2DL4, SPATA31A7, SPATA31A5, SPATA31A6, CNTRL, PRPS2, CA1, TMT1A, CALM1, RMDN2, RMI1, ANTXR1, MAGEB17, ELMO2, TEKTL1, LIN7C, SLC6A1, PCDHB2, ECRG4,
RPS15A, LCE3E, BAG4, DMPK, PPDPFL, DMRTC2, UTF1, ERCC5, AGAP2, MPP2, ZNF561, FICD, TIA1, PCDHA11, ARRDC2, FERMT2, PNLIPRP3, VWA7, OR5B17, EFCAB13, SLFN12, LPL, TUBG1, PI15, SLAMF7,
SMIM18, FCRL1, MTFMT, ZNF22, PCNX4, SHCBP1, EIPR1, EXOC1, PMEL, TAS2R50, RHEBL1, CCDC127, TCHHL1, CAMK1D, OR13J1, HPGDS, GFRA2, NME9, PRRT1, VSIG10L, OR5H2, MAGEB3, TAS2R46, FGF14, SMIM20,
ADGRL4, OR6T1, PLEKHS1, SRSF5, IDNK, KLK10, CYP1A1, PRKD2, TMED7-TICAM2, PIK3C2G, ZNF479, SYK, CYSLTR2, CTSO, KLHL18, HRNR, MEIS2, TUBA8, MBD3L5, SDR9C7, ANKRD40CL, CALHM3, RAP1A, WDR3, WDR64,
SLC39A2, UBQLNL, NME1-NME2, CXCL1, THAP9, MED27, TCEAL9, IL26, SSX3, FAM209B, SCG3, CYP7A1, IL34, ERAP2, ANO7, EPHB1, CLNS1A, MIER3, HSPA4L, ETS1, CHTOP, SYT1, CMTM6, SKAP2, OR4C12,
RHEX, ERVK3-1, LIN9, BEX4, ANKRD20A1, VN1R4, PI3, LRP10, PGM2L1, HLA-DPA1, OR12D1, AP2M1, SET, PRMT9, SMIM29, RASGEF1B, PMEPA1, ADAMTS13, LACTB, SCYGR10, ZNF747, HOXC6, OR10A6, GAS2, PMM1,
COL5A2, TNIP3, ARHGEF12, PCMTD2, LCE2D, LCE7A, RTF2, CHI3L2, BCO2, ZDHHC7, PCDH10, CLDN22, GCLC, KRTAP4-9, WFDC11, GPR101, GRIA2, TRIM22, WNT3, WNT9B, FABP6, GPR151, TCEAL1, TGFB2, OPN5,
LANCL2, ABI2, CKLF, TK2, CKLF-CMTM1, TCEAL2, LGALS4, NMI, STBD1, SQSTM1, TRAM1L1, MS4A6E, CCDC50, TSHZ3, HTN3, FGFBP1, LYPD5, KIF14, OR4K1, CMTM1, TBC1D3I, ETF1, GOSR1, SERINC1, RBP7,
BCL11B, DHX34, KRTAP4-1, TSPY10, CC2D2A, NLGN1, CYP4A22, CSP2, OR4C5, HRH2, OR8K5, ZKSCAN5, MAGED2, PLGLB2, COPE, CMTM2, OR52B4, DYRK1A, SMOX, CDC50A, PIGF, DUSP2, TAS2R42, DCST2, DCST1,
HTR2A, TEFM, TBXA2R, KRTAP12-2, PKN2, SLC41A3, SNU13, FBXO43, E2F6, RGS20, SPRY3, TOPBP1, ARHGAP11A, TRAPPC3L, FMNL2, MBD4, EMG1, ZC2HC1B, DGCR6L, SLC1A7, HSPA12B, ACSS2, S1PR3, CCNI, ZNF124,
OR52N5, MKS1, KRTAP25-1, TSPAN10, CBLN2, PSMB7, GPATCH11, CIROZ, KRTAP4-12, CDH17, OR4K17, ICE2, IDH3A, TXN2, ZNF19, KRTAP5-4, OR5F1, TARM1, ADRA1B, NANOS3, OR7G3, ZNF845, COX16, ZNF396, WSB2,
H1-4, SLC35A3, SRFBP1, XKR9, PARP10, OR10G6, VPS53, VDAC2, ATP9B, PYROXD1, HPRT1, ANKRD55, RNLS, ADO, GNS, TBC1D30, ZNF559, APOL5, LYVE1, CR1, KCNK16, LINC02610, RD3, SLC28A3, KIR2DL3,
GOLGA8B, HOMER2, TRAPPC8, PLPPR4, PGGT1B, NBPF10, CD177, BAIAP2L1, OR4P4, TJP3, CAMSAP2, LSM12, ZNF484, TIMM17A, CEMIP2, TGM3, SCGB2B2, MAP10, SEMA3A, DPPA4, DERL1, SCYGR3, BABAM2, UTS2, MGMT,
SNX9, KNG1, OR5B2, STIMATE, NUDT19, B4GALT5, PSENEN, NLRP2B, OR8K3, PIGG, ZNF721, CCDC88B, ETV1, TNIK, FMO4, TUSC3, KRTAP2-2, HSD17B1, RXFP4, GPATCH2, CCDC182, AIDA, VRK1, BLVRA, MUL1,
ARHGAP31, FGF1, HDGF, MT1HL1, COMMD8, TAF1L, CD70, GRIP2, OR10V1, CNBD1, SERPINI2, IRAG1, PIK3CG, SERPINB10, KTI12, ARHGDIB, CD36, ELAPOR2, USP26, OR2J3, OR51F1, ARHGEF9, LILRB4, AGGF1, CSNK2A2IP,
IZUMO1, OR7A5, HSPBP1, GDF6, CDC37L1, MT1G, SPATA24, ZNF676, OR13F1, SLC6A11, HSD3B1, MINAR1, OR4K3, APOBR, EXOC3L1, CHGA, TDRD3, FBXL22, AK2, TMC8, SIRAL2, OR12D2, AP4E1, TUBG2, PARS2,
SLC22A15, DNAJB8, LAMP5, HEATR9, KRTAP13-4, CHST4, C1QBP, SMC4, FBXL18, ATOSA, MLIP, SUPT7L, STK24, SDE2, HSD17B8, FHL5, MSX1, DAZAP2, LRRC66, RPS17, LIPT2-AS1, WBP1L, NTS, OR51I1, ITLN2,
EIF3CL, TMPRSS5, PCDH12, SUMF2, CNTN5, SLC31A2, SSR3, SPACA3, ZNF345, CCDC32, TEKT1, OR52A1, SPAST, RPS5, P2RY8, NFX1, L1TD1, CKS1B, IGSF6, GAPVD1, PGK2, PDE6B, PABPC1, LIMD1, MED14,
GCC2, RPS6KA4, OR11H2, APOH, STPG1, POLR2K, ASIC2, CABS1, PCDH20, TIAM2, ZNF596, EPGN, OR10Q1, MOG, KLK2, ZNF761, TEX53, FAM90A17, FAM90A16, FAM90A9, FAM90A8, FAM90A18, GHRL, CELSR2, FGFBP2,
OR10S1, RTRAF, EPSTI1, KRTAP6-2, PUS7L, GRIK5, OR10G2, H2BC12L, SCN2A, TRIM5, OR56A3, MFAP1, NECTIN4, HNRNPAB, PCDHA3, PCSK9, CLTC, ANKRD35, OR1M1, KLRB1, BAAT, ZNF737, OR52E2, VRTN, ABCD4,
RCC2, PAICS, OR52R1, LCE3B, SULT1C3, VTA1, TARS1, MAP3K7, OR10J5, STK38, DYTN, ZFYVE1, SHC4, PDHA2, IGFLR1, HERC4, SLC38A2, COA6, DCAF4L2, IFT122, IL22, UGT2B7, CD9, SMIM13, CEP83,
PIGU, EEF2K, ZNF367, PTPN9, GABRA2, AHR, PMS2, AIMP2, CDKN2AIP, SEMA3D, LTA4H, SACK1A, DRICH1, DEFB119, SEMA6D, AGPAT1, TAAR6, ZFP69B, CCT2, SH3RF2, PTPRC, ZC3H11B, RPS12, MARK2, OR2T5,
SNRNP27, PSD4, PLAC8, SORBS2, RABGAP1, VPS54, CT45A10, HNRNPCL4, ZNF189, SNAP23, ZNF106, ANKRD42, TENT2, CTC1, MYH3, ZNF735, UBE2Z, PPP1R2, FAM90A23, SDR42E1, TMEM109, KANSL3, FER1L5, MICAL2, DECR1,
OR2W1, HNRNPA0, VAT1L, KLHL34, CLDN23, OR1N1, SPRR2E, AUP1, CLEC12A, KCNK15, COLQ, KRTAP16-1, MYO1A, OR6B2, MAGEC1, CNTNAP4, AHSP, CST11, TUT7, MED28, UFD1, ISG20L2, ABHD16A, OR4D9, GSN,
PLPPR1, SUN5, TM6SF1, OR51B4, KCND2, SLC7A8, CCL5, RSPH4A, PSMA4, GRAPL, ECSIT, SLC27A5, ZSCAN30, S100A8, MRPS9, F9, KATNB1, P2RX3, PAPPA, SMIM15, PDE4C, HSD3B2, PLAC1, OR4C6, DDOST,
AHCYL1, TMEM161B, ABCA6, SURF2, PTP4A2, MMP14, PDE8A, TANK, SNX24, BDKRB1, TMEM212, PILRB, ZNF541, CLCA2, GPR174, TRIM16, RCAN1, ABI3BP, INPP5J, UBE3D, TNK1, COMMD3-BMI1, USPL1, CRYBB2, MRGPRE,
NEK4, TM4SF19, GRIA4, S100A14, TEX101, EFCAB6, FAM186A, ZBP1, LIPM, PCDHB15, POTEF, PSG4, YIPF6, MSANTD5, CRYGS, MINDY4B, GIMAP1, DNAJB5, TRIP11, LARP1B, BCL2L2-PABPN1, NEK7, CHCHD2, ACTR2, TSPAN18,
ETS2, OR7C1, NXPE1, KRTAP3-1, CYP4B1, DNAJC16, POLDIP3, KCNMB1, PDAP1, GAP43, RPLP0, ALDH6A1, PKN1, MRPL13, RAET1L, SCYGR5, PGPEP1L, FCN1, CCDC169-SOHLH2, WAS, ITGA2B, ZNF324, KRT8, CACNA1E, CTSS,
CREB3L2, POLA2, FBRS, P2RY2, NAIP, PDE1C, RASIP1, PRICKLE1, RSL24D1, ALG2, CD79B, OR6C70, DAD1, SLCO1B1, RGL2, DIAPH1, IFNA16, SOCS5, LCE4A, ANKRD42-DT, MARK1, NID1, PLEKHH2, PRAME, SNX31,
ADPGK, AHSA1, METTL25, TMEM192, H2BC14, FAM187A, ITGB6, DNM3, NPSR1, GPA33, JPT1, CPAP, TMPRSS11B, GHSR, ING1, AMBRA1, OLFML2A, COG8, SNW1, HMGN5, DCX, IGFBP1, TMEM41A, ZDHHC6, SMIM10,
ADAT1, UGT8, BBLN, APEX2, FNBP1L, PCDHB12, CLEC5A, PTK2, LRRC8C-DT, PCDHB10, TSC22D4, GPX1, WWOX, TBX15, TRIM11, COG4, LRRC4C, CCDC122, RAB9B, TMEM258, FADS2, DCAF12, KRTAP5-3, VCF1, JAK2,
HLA-DRB3, P2RX1, DEFB132, UBC, VAMP5, GABRR3, GTF2H5, SERAC1, INKA2, FOXD4L1, BHLHE41, DEUP1, VIPR1, GOLGA7, B3GNT6, GDA, S100A2, BHMT2, APPBP2, KIR2DS4, TMEM69, LAMA4, TOMM40, CHIC2, MBD3L2,
EBAG9, SELENOS, PLCB1, HOMER3, PP2D1, DPH5, SRP19, CCNC, PLEKHG2, ELAC1, SSRP1, RPIA, EIF2AK3, SLC2A12, KLF17, A1BG, GOLGA4, SLC25A19, LEMD2, PIGW, ISL2, OR8G1, KBTBD2, LCE1E, PCGF6,
LCA5L, GABRG2, AGTR2, ARMCX4, ZNF217, FPGT-TNNI3K, HPR, THYN1, OTOL1, ARAF, PHF14, TGIF2LY, TGIF2LX, ARHGAP12, ASAH2, CLEC19A, PDIA2, TUBE1, TMEM123, RDM1, SULT2A1, PCLO, RAB38, UROC1, GAL3ST4,
CLCA1, ST8SIA1, OR52K2, DGAT2L6, PCDHGB5, PDGFC, IP6K1, NOTUM, PICALM, TRMT112, IL17B, WNT2, PDE10A, NBPF12, ATP1A3, ALOX5AP, TAF11L9, ACCS, PRODH, KGD4, CCDC83, ZNF763, TAAR5, SLC37A3, OR13C9,
HMHB1, OTUD1, LIAS, RPL9, PIK3R3, KRTAP13-1, ZNF14, XRN1, TSNARE1, MOCS2, LEPROT, RAD51AP1, S100A4, S100A3, SEC22A, GBA3, TMEM52, HGFAC, SEC22C, DLST, SMIM7, BORA, MZT1, ZNF638, PTRH1,
RNF32, TMEM8B, RCSD1, CENPH, SARAF, RSPO3, MYOM1, GRK3, CHRD, RPL37, NKG7, SLC25A16, COL4A2, OR13C5, FRG2C, ACP4, DGKB, EID1, FGB, ZBTB16, MPZL3, ADAMTS3, PSG8, OTUD6A, RBM25,
PCDHGA1, FAM234A, GNAT3, LUC7L2, EYA1, PTCD1, ATP5MF, ATP5MF-PTCD1, UCK2, TMCO1, FOSL2, CD6, TAS2R7, MSR1, KRT39, TENM3, CST9L, PDE2A, CPT1B, TRAPPC9, MAPK8, OR2T27, SHOX, ZYG11B, SCG2,
NGRN, KLHL17, NRIP2, NUDT4, MOSPD3, PEBP4, NFATC2, RPS6KC1, UGT2B15, CCNYL1, RORC, VPS13A, GTF2E1, KPNA2, TMEM121, PTCD3, EXO5, NBPF19, GATA3, KRTAP22-1, SH2D1A, ZMAT3, RAPGEF4, TAF7, PTPRF,
FXYD6-FXYD2, CDPF1, CXCL5, FTHL17, MORN5, GMNN, RRP7A, PKMYT1, ACADS, CRYBA1, RBM47, SH3PXD2B, MARCHF4, SPANXN5, MBTPS2, TBCE, KRTAP4-11, MTNR1A, PRSS48, SPINT2, MIER1, DNAI4, TREM1, ACP7, RAB13,
FZD5, PLRG1, SASS6, PLCXD2, SERPINB6, MRPL43, OR2V1, FAM236C, SOCS4, COL9A3, ZNHIT1, OR5I1, ZNF654, COQ4, TRUB2, CYB5B, MOCOS, TPO, ANGPTL7, FAM237B, MATN1, MKRN3, ATP2A1, STIM2, PARD6B,
OR5W2, SERPINB11, UCN2, NR1D2, RBM17, EHD1, GUCY2C, TTLL6, BRMS1L, RTF1, ZBTB1, OR5P2, PNLIPRP1, FOLR2, ACACB, HMGCR, KRTAP10-6, DCTN6, DCPS, BZW1, OSER1, ACOD1, KRTAP21-1, RPS21, RAB10,
IFIT3, EXD2, SPANXN1, MSN, PDE6H, TRIP4, PCLAF, AWAT2, ATP8A2, RPL27A, TRIM66, KPRP, CORO7-PAM16, DPH2, OR2AG2, MLKL, MAGEA12, CSAG1, AMIGO1, PIGO, EN1, GSX1, ICE1, SNRPD2, QPCTL,
STRIT1, GSG1, TMBIM6, CPTP, INTS11, AUH, SAMD3, TMEM200A, PLPPR3, CFAP300, CCL11, SOX14, DCTN3, SPOUT1, CPEB4, ZC2HC1A, NPL, CHRM1, VCY, RTN3, ACTBL2, RASSF8, ZNF518A, GALNT15, CA5A,
TOP3B, TRMT2B, UBXN7, DUXB, NTRK3, SASH1, GARNL3, DUSP12, TEAD4, RAB27A, PIGBOS1, EHBP1, OR10G9, DUSP29, ATP6V0D1, SLC39A6, MKRN2OS, ANKRD12, CHL1, FCGR3B, KDM4A, PLCB2, TNFRSF1A, MLLT11, ZDHHC9,
KIAA0232, CD37, RNASEH1, NADSYN1, CREB1, DDRGK1, GPRASP1, H2AZ2, WDR41, LHFPL6, LZTR1, ZNF286A, SHROOM3, CD44, NMUR2, ADSS2, FAM47C, RTL1, TOGARAM1, OR5AU1, STPG4, PCDHA6, PKD2L2, TMEM35A, RMND5B,
TRARG1, TRIM3, COPG1, RGS8, BECN1, TRMT44, PLPP6, VEPH1, MAPKAPK3, IL20RB, RPL15, PPP1R3A, BRK1, SCNN1G, LCE3C, BLTP1, UQCRFS1, FAM174B, DHRS7C, OR8H3, RGSL1, CD3E, PDCD1LG2, MED31, PLAC8L1,
GGT7, OPTN, MARVELD1, HMGXB3, SMIM17, CYTL1, PANO1, OR4N5, IFT54, CCR3, TLE3, ZNF682, TPM4, AK8, ARHGEF7, FAM237A, BATF, GGTLC3, HNRNPA1L3, CHRNB2, SHISA5, TNFAIP6, RIMKLA, PDZD2, B3GNT7,
FCRLB, C1S, AP1M2, ZNF830, MYH7, MRPS31, ZWILCH, ADTRP, PPP2R3B, MSH2, GRM3, CLDN2, CSF2, IRAK4, NEDD9, XKR3, LRRC55, GTPBP8, RFPL4AL1, RFPL4A, CUL7, VLDLR, BUB1B, PKIB, TAS2R41,
DNALI1, CCDC179, ZNF560, KRTAP10-1, RAB34, BIN3, DDX18, ARF6, PRSS3, C1QB, ZNF451, CDK5R2, INF2, CLTCL1, TAF12, TFIP11, TCEAL6, ENTHD1, TNFSF15, WTAP, ANKRD49, MRE11, WASH8P, KIAA0825, ARFIP1,
USH2A, HMGN2, CLEC4M, MMP3, GPX2, SLCO4A1, HLA-DRB1, ERVFRD-1, CDK7, FNDC3B, SLC38A3, CELF2, RHCE, TAGAP, ZNF610, OR51S1, KCTD17, ZNF672, SPATA31D4, SPATA31D3, ZNF317, PRXL2C, SCUBE2, FABP5, RBM8A,
SUOX, SLITRK6, LYRM1, AOC2, SPRR2A, CSNK2A2, RCOR2, NBPF6, DET1, PXDNL, LSM5, CNOT2, BPIFC, ZNF404, PSMB3, PCGF2, CARMIL1, LILRA4, SAMD15, CAAP1, EVA1C, HMGCLL1, SYNGR4, TMEM143, POC1A,
ACAP2, HBE1, OR51B5, HBG2, OR10A4, DUSP13B, CFHR5, GUCY1A1, ZNF225, STC1, OAS3, GGT5, SDHA, ASB4, SLC22A4, CABP1, NR2F1, SH3TC2, KRTAP10-8, PRR35, YAP1, EXOC4, DKK2, GSTT4, EVA1A,
FAM163A, MIGA1, OR4D1, FANCF, MT1H, ZNF880, UQCRC2, ZNF641, CDC27, RBMY1D, IL9R, KLHL10, OR5T2, PCDHA13, TENT4B, TPRG1, OR13H1, PPP1R26, MCTP2, PEAK3, GRID2, CLIC4, ADAM10, ZNF296, KIRREL1,
FOXG1, BCL2A1, ACOT9, ABCB11, SNX2, GEMIN7, TMEM182, PRRG2, SLC25A38, DCAF17, ATP6V0A1, TATDN1, ANGPT1, NXF2B, UBE2T, CD247, GPNMB, CLDN10, TTC21B, MYF5, TSHZ1, LPAR4, INSIG1, KHNYN, SLURP2,
SUGP1, ARTN, PIP4P2, F5, PLA2G4A, ARHGAP30, AKR1C1, ZNF490, ORC5, H3C13, BMAL1, TGIF2, CHAF1A, GYPB, PRRG3, MSANTD3, EIF4E, CXCL13, ZCCHC13, AAR2, CCR9, KASH5, CEACAM16, ZNF841, ZNF432,
CCDC15, TXLNG, FMC1-LUC7L2, ATPAF2, CETN1, UQCRHL, CYTIP, MTRF1, HOXB4, PDCD2, TERF1, ZNF30, TRAK2, MRGPRX2, LURAP1L, GBP6, BTG1, SLC30A5, MAP4K4, RXFP3, CFP, PFN2, HPCAL4, UHMK1, TBXAS1,
RHOT1, PLPPR5, LRCH4, DUSP28, MAML3, RAD52, SUCLG1, ADAM21, SYNJ2BP, SYNJ2BP-COX16, ZMYND8, ADAMTS7, OXR1, TAF11L10, TAF11L8, STARD3, SLC35G2, CCNY, MS4A5, KRTAP13-3, HSPBAP1, TDRD15, MIX23, ABHD5, OSTC,
LRAT, TAF11L6, TAF11L3, TAF11L4, TRAF6, RAG1, NLRP11, NR2F2, SARNP, ORMDL2, ELOF1, PGLYRP3, COPS8, ATP6V0D2, LRRC37A3, ACOT2, SEC31A, FIGN, FAM162A, RNASE12, BARHL2, NEDD4, CLASP1, GLRX5, TTC5,
TMEM200B, SPANXN4, TIMM21, NT5C3B, PDHB, MTOR, TUBB, TNFRSF10A, RND3, SLC39A5, NEU4, STK40, NPIPA8, NUDT2, OR2F2, CDH19, SLC5A7, PTRH2, NECAP1, ALOX12B, RBM39, SF3B1, TCAIM, CIB2, LASP1NB,
NLRP4, PPFIBP1, RAMP2, NR6A1, LLGL1, NCKAP5, ZNF860, SLIT2, TDO2, HHLA1, CD248, SNX6, SCN4A, PRAM1, TMEM117, CCDC148, PKP4, NTAN1, CCDC171, KHDC3L, LAYN, OR1N2, RPS6KA2, GPR137C, POC1B-GALNT4,
RTP4, AMY1B, RASSF4, RAMAC, RANBP17, CYP4X1, BLK, PCNX2, NLRP10, ZNF559-ZNF177, UGGT1, TUBA3D, NUTM2F, RHOQ, NBPF15, CPNE1, NAT10, ZSCAN18, VEGFD, SEBOX, SYT4, LINC02893, MS4A18, CGN, THUMPD3,
SRGAP2, DGKZ, HLA-DOB, SLC24A5, IL13RA2, SLC6A5, THG1L, RNASE11, NIM1K, SFT2D3, FFAR3, MGST3, COL24A1, LACTB2, MTERF1, NBPF1, LHFPL3, GNAI2, TKFC, UBQLN3, ZNF502, UTP15, ANKRA2, MRNIP, TM7SF3,
ADIRF, KBTBD8, MAGEA11, CENPC, NCK2, RPL41, CYP21A2, LHX8, DEFB105A, SPPL2A, TRAPPC13, SHLD3, KLHL20, HJV, BCL2L11, UBE2A, OR5B12, SPATS1, PTCD2, POSTN, GPRIN1, OSBP2, CPNE6, THADA, RND1

Gene list: ERF::FOXO1
Link: https://jaspar.elixir.no/matrix/MA1936.2
